antigen processing and presentation
Homo sapiens, Gene Ontology annotations

The process in which an antigen-presenting cell expresses antigen (peptide or lipid) on its cell surface in association with an MHC protein complex.

Identifier: GO:0019882
Synonyms: antigen presentation; antigen processing
Parent terms: is a immune system process
Child terms with annotated genes: B cell antigen processing and presentation (2); T cell antigen processing and presentation (1); dendritic cell antigen processing and presentation (5); antigen processing and presentation via MHC class Ib (21); antigen processing and presentation of peptide or polysaccharide antigen via MHC class II (31); antigen processing and presentation following phagocytosis (1); antigen processing and presentation of endogenous antigen (29); antigen processing and presentation of exogenous antigen (45); antigen processing and presentation of peptide antigen (64)
Aspect: biological process
Evidence codes: IBA biological aspect of ancestor; IC inferred by curator; IEA electronic annotation; IMP mutant phenotype; NAS non-traceable author statement; TAS traceable author statement

Genes annotated directly (20):
- CD209 (CD209 molecule): involved in, NAS PMID:11337487
- CD74 (CD74 molecule): involved in, IEA; IBA
- CD8A (CD8 subunit alpha): involved in, NAS PMID:2496167
- CLEC4M (C-type lectin domain family 4 member M): involved in, NAS PMID:11337487
- CTSH (cathepsin H): involved in, TAS PMID:15196205
- CTSL (cathepsin L): involved in, TAS PMID:15196205
- CTSS (cathepsin S): involved in, TAS PMID:15196205
- RAB10 (RAB10, member RAS oncogene family): involved in, IMP (occurs in dendritic cell) PMID:19717423
- RAB27A (RAB27A, member RAS oncogene family): involved in, IMP (occurs in dendritic cell) PMID:19717423
- RAB32 (RAB32, member RAS oncogene family): involved in, IMP (occurs in dendritic cell) PMID:19717423
- RAB33A (RAB33A, member RAS oncogene family): involved in, IMP (occurs in dendritic cell) PMID:19717423
- RAB34 (RAB34, member RAS oncogene family): involved in, IMP (occurs in dendritic cell) PMID:19717423
- RAB35 (RAB35, member RAS oncogene family): involved in, IMP (occurs in dendritic cell) PMID:19717423
- RAB3B (RAB3B, member RAS oncogene family): involved in, IMP (occurs in dendritic cell) PMID:19717423
- RAB3C (RAB3C, member RAS oncogene family): involved in, IMP (occurs in dendritic cell) PMID:19717423
- RAB4A (RAB4A, member RAS oncogene family): involved in, IMP (occurs in dendritic cell) PMID:19717423
- RAB5B (RAB5B, member RAS oncogene family): involved in, IMP (occurs in dendritic cell) PMID:19717423
- RAB6A (RAB6A, member RAS oncogene family): involved in, IMP (occurs in dendritic cell) PMID:19717423
- RAB8B (RAB8B, member RAS oncogene family): involved in, IMP (occurs in dendritic cell) PMID:19717423
- WDFY4 (WDFY family member 4): involved in, IBA

Genes annotated directly: involved in, IEA (20):
- HLA-DPA1 (major histocompatibility complex, class II, DP alpha 1)
- HLA-DRB3 (major histocompatibility complex, class II, DR beta 3)
- HLA-DOA (major histocompatibility complex, class II, DO alpha)
- HLA-DQA1 (major histocompatibility complex, class II, DQ alpha 1)
- HLA-DQB2 (major histocompatibility complex, class II, DQ beta 2)
- HLA-E (major histocompatibility complex, class I, E)
- HLA-DRB4 (major histocompatibility complex, class II, DR beta 4)
- HLA-DMA (major histocompatibility complex, class II, DM alpha)
- HLA-DOB (major histocompatibility complex, class II, DO beta)
- HLA-B (major histocompatibility complex, class I, B)
- HLA-DQA2 (major histocompatibility complex, class II, DQ alpha 2)
- HLA-C (major histocompatibility complex, class I, C)
- HLA-DRB5 (major histocompatibility complex, class II, DR beta 5)
- HLA-DQB1 (major histocompatibility complex, class II, DQ beta 1)
- HLA-DPB1 (major histocompatibility complex, class II, DP beta 1)
- HLA-H (major histocompatibility complex, class I, H (pseudogene))
- HLA-DRA (major histocompatibility complex, class II, DR alpha)
- HLA-A (major histocompatibility complex, class I, A)
- HLA-DMB (major histocompatibility complex, class II, DM beta)
- HLA-DRB1 (major histocompatibility complex, class II, DR beta 1)

Shown not to apply (1):
- HFE (homeostatic iron regulator): involved in, IC PMID:9546397

Further genes annotated to more specific terms (50):
ACE, AP3B1, ARL8B, AZGP1, B2M, CALR, CD1A, CD1B, CD1C, CD1D, CD1E, CLEC4A, CTSD, CTSE, CTSF, CTSV, DNM2, ERAP1, ERAP2, FCER2, FCGR2B, HLA-F, HLA-G, IDE, IFI30,
IGHE, IKBKB, LGMN, LNPEP, MARCHF1, MARCHF8, MFSD6, MPEG1, MR1, PDIA3, PIKFYVE, PSMB10, RAET1E, RAET1G, RAET1L, RFTN1, SAR1B, SLC11A1, TAP1, TAP2, TAPBP, TAPBPL, ULBP1, ULBP2, ULBP3
